# MP_ABNORMAL_MITOCHONDRIAL_INNER_MEMBRANE_MORPHOLOGY

Organism: Mus musculus
Source: MSigDB 2026.2.Mm, Mammalian Phenotype Ontology

any structural anomaly of the inner, i.e. lumen-facing, lipid bilayer of the mitochondrial envelope, which is highly folded to form cristae

Members (76):
Timm8a1, Lrrk2, Pla2g6, Dnajc11, Bmi1, Tulp2, Ndufs4, Dguok, Mss51, Hacd2, Mpv17, Cox14, Abcg2, Mrps22, Tfam, Tk2, Rnaseh1, Mrpl3, Mrpl22, Rangrf, Hgsnat, Adgrg6, Vcp, Chchd2, Opa1,
Prss55, Acad8, Zfp516, Sod1, Atpaf1, Cd44, Cisd2, Ptcd1, Afg3l2, Mfn2, Dnm2, Clpp, Wdr81, Bcs1l, Npc1, Cmpk2, Ubiad1, Polg2, Pgam5, Hspd1, Ak2, Pten, Hprt1, Htra2, Fbxo24,
Aass, Muc2, Chdh, Ecsit, Gfer, mt-Tl1, Mto1, Hat1, Pex1, Parl, Noa1, Cdk5rap1, Tyk2, Immt, Pex13, Tmem70, Ndufa13, Chchd10, Mrpl44, Gt(ROSA)26Sor, Erp44, Slc8a1, Slc25a48, Hoxa11os, Mrps18c,
Tmprss12

Exact source: MP:0011634
